Organism: Mus musculus
Source: Alliance of Genome Resources disease annotations
Evidence codes: IEA electronic annotation

Associated genes (1):
- Ap4e1 (adaptor-related protein complex AP-4, epsilon 1): implicated via orthology, IEA based on AP4E1 (Hsa)

Disease: hereditary spastic paraplegia 51
A hereditary spastic paraplegia that has material basis in mutation in the AP4E1 gene on chromosome 15q21.
Identifier: DOID:0110803
Synonyms: autosomal dominant spastic paraplegia 51; CPSQ4; spastic quadriplegic cerebral palsy 4; SPG51
Parent terms: is a autosomal recessive disease; is a spastic quadriplegic cerebral palsy; is a hereditary spastic paraplegia
